lung vasculature development
Macaca mulatta, Gene Ontology annotations

The biological process whose specific outcome is the progression of a lung vasculature from an initial condition to its mature state. This process begins with the formation of the lung vasculature and ends with the mature structure. The lung vasculature is composed of the tubule structures that carry blood or lymph in the lungs.

Identifier: GO:0060426
Synonyms: pulmonary vasculature development
Parent terms: is a vasculature development; part of lung development
Aspect: biological process
Evidence codes: IEA electronic annotation

Genes annotated directly: involved in, IEA (6):
- BMP2 (bone morphogenetic protein 2)
- BMP4 (bone morphogenetic protein 4)
- BMPR2 (bone morphogenetic protein receptor type 2)
- ERRFI1 (ERBB receptor feedback inhibitor 1)
- FOXF1 (forkhead box F1)
- STRA6 (signaling receptor and transporter of retinol STRA6)
